Organism: Homo sapiens
Source: Comparative Toxicogenomics Database

Marker or mechanism genes (5):
- APOA1 (apolipoprotein A1): PMID 25137265
- GPR17 (G protein-coupled receptor 17): PMID 34144038
- FTO (FTO alpha-ketoglutarate dependent dioxygenase): PMID 25137265
- CETP (cholesteryl ester transfer protein): PMID 25137265
- APOA5 (apolipoprotein A5): PMID 25137265

Disease: Pediatric Obesity
Identifier: MESH:D063766
